Organism: Nakaseomyces glabratus CBS 138
Source: Gene Ontology annotations
Aspect: biological process
Evidence codes: IEA electronic annotation

Genes annotated directly (1):
- DMC1 (recombinase DMC1): acts upstream of or within, IEA

GO term: meiotic strand invasion involved in reciprocal meiotic recombination
The cell cycle process in which double strand breaks are formed and repaired through a double Holliday junction intermediate resulting in meiotic recombination. Meiotic recombination is the cell cycle process in which double strand breaks are formed and repaired through a double Holliday junction intermediate.
Identifier: GO:0010774
Parent terms: is a meiotic strand invasion; part of reciprocal meiotic recombination
